Organism: Mus musculus
Source: TargetScan Mouse
Method: predicted from conserved seed matches in 3' UTRs; 8mer sites are usually the strongest, then 7mer-m8 and 7mer-A1

Predicted targets whose best site is 7mer-1a (280):
Abtb2, Acbd3, Afap1, Afdn, Aldh1a3, Ammecr1, Ank2, Ankrd12, Anks1, Antxr2, Apba2, Aplp2, Appbp2, Arhgap26, Arhgap5, Arid2, Arid4b, Arid5b, Arrdc3, Ash1l, Atad2b, Atp1b1, Atp1b2, Atp2b2, Atp5mc2,
Atp8a1, Bach2, Baz2b, BC005537, Bloc1s5, Bmpr1b, Brpf1, Bzw1, Cacna1d, Camsap2, Cbx4, Ccdc85a, Cdc14a, Cdc42ep3, Celf2, Cep170, Cmtm6, Cpeb1, Creb1, Ctbp2, Ctdspl2, Cul4b, Cux1, Cxxc5, Dgcr2,
Dgki, Dido1, Dlc1, Dmd, Dock3, Dpy30, Dtnbp1, Dyrk2, Ebf1, Ece1, Efnb2, Ehmt1, Eif4g2, Elfn2, Emc7, Enah, Epn2, Erbb4, Ets1, Etv1, Fam168a, Fam199x, Fam76b, Fat4, Fbxl3,
Fign, Filip1l, Fmn2, Fmr1, Fndc3a, Foxm1, Foxp1, Frs2, Galnt3, Gata3, Gclc, Gdf10, Get4, Gmpr, Gnai3, Gnpda2, Golga4, Gzf1, Hapln1, Hdac9, Hdgfl3, Herpud1, Hey2, Hipk3, Hnrnpab,
Hnrnph2, Hnrnpu, Hvcn1, Hycc2, Idh2, Iqsec1, Itga8, Itgb3bp, Itprid2, Jph1, Kbtbd2, Kdm6a, Khdrbs2, Kitl, Kpna3, Ldlrad4, Lhx1, Lifr, Lingo2, Lmo3, Lmtk2, Lratd1, Lrig2, Lrrtm2, Maml3,
Map3k13, Map3k4, Map7d1, Mapk6, Marchf3, Marchf7, Mast4, Mbnl2, Mbtps2, Med13, Med14, Mef2a, Megf9, Meis2, Met, Mgat5, Mgrn1, Mitf, Msi1, Msx1, Myb, Mycl, Myo1e, Myo9a, Naa15,
Naa30, Nacc1, Nacc2, Nanos1, Nav3, Ndrg4, Nectin3, Nfe2l2, Nhlrc2, Nid2, Nkiras1, Nog, Nptx1, Nr2f2, Nr5a2, Nxph1, Orc4, Pafah1b1, Pank1, Panx2, Pappa, Pappa2, Pbx3, Pcdh18, Pcsk5,
Pex11b, Pex14, Phactr3, Phf3, Phf6, Pknox1, Plekhg1, Pnrc1, Pou2f1, Ppp1r13b, Ppp1r16b, Ppp2r2a, Ppp3r1, Pptc7, Prickle1, Prlr, Proser1, Ptpn13, Ptpn9, Rap1a, Rapgef5, Rasa1, Rbl2, Rbm25, Rbm47,
Rfx7, Rgl1, Rgma, Rnf111, Rnf139, Rnf44, Rreb1, Rspo2, Runx1, Sall1, Scamp1, Scn1a, Sestd1, Setd5, Shank2, Sik2, Slc20a2, Slc23a2, Slc25a3, Slc4a4, Smarca2, Smoc1, Snn, Snx11, Socs7,
Sorcs3, Sox1, Sox6, Sp4, Spata2, Spidr, Srpra, Ssx2ip, St18, Stat6, Strn, Strn3, Sumo3, Tab2, Tanc1, Tcf4, Tek, Tenm3, Tet1, Tet3, Tfap4, Tgif1, Tgif2, Tm9sf3, Tmem161b,
Tnrc6a, Top1, Trappc8, Trim44, Trio, Trmt2a, Trp53inp1, Tspan12, Tspan3, Tspan5, Uba2, Ubr3, Usp31, Usp42, Vkorc1l1, Vldlr, Vps4b, Wee1, Xylt1, Ylpm1, Ywhae, Zbtb18, Zbtb20, Zbtb38, Zc3h12c,
Zeb2, Zfand4, Zfhx3, Zfp638, Zranb2

Predicted targets whose best site is 7mer-m8 (189):
1110002E22Rik, 2410004B18Rik, AB041806, Ablim3, Acp2, Adamts10, Adcy6, Akt3, Angptl2, Ankrd52, Ankzf1, Anxa2, Arfgef3, Arhgap32, Ascc3, Asic1, Atf7ip, Atosa, Baz2a, Bcas3, Bdp1, Bean1, Bend4, Brd8, Bzw2,
Cacnb2, Cadm2, Camta1, Capn2, Cbl, Cblb, Ccdc18, Ccnj, Ccnt1, Ccnt2, Cdh11, Cdk5r1, Cers2, Chd2, Chic2, Chrm3, Clcn3, Cmip, Cntn5, Col19a1, Cxadr, Dag1, Dcun1d3, Ddx3x, Derl2,
Desi2, Dnmt3a, Dot1l, Edem3, Eed, Epb41l1, Erp44, Etv5, Exoc5, Fa2h, Fam217b, Fam222b, Fam78a, Fbxl14, Fbxw11, G3bp2, Gab1, Gad2, Gcc2, Glcci1, Glra2, Gm10797, Gmps, Gnb1, Grid2,
Grin2a, Gse1, Has2, Hnrnpa0, Hnrnpf, Hoxd4, Id4, Iffo2, Igfbp5, Ikzf2, Ipo5, Junb, Kcnb2, Kcnn3, Kctd6, Kdm5a, Kif2a, Kpna1, Lmnb1, Lonrf1, Lratd2, Lrch1, Lrrc4, Lrrfip2, Lrrn3,
Magi2, Map3k2, Mapk1, Mcidas, Mepce, Mex3c, Mtcl1, Mtmr9, Mxd1, Myrip, N4bp1, Naca, Ncoa6, Ndfip1, Nfib, Nol4l, Nrp1, Nudt11, Ogt, Onecut2, Pacrg, Pank3, Pax9, Pcdh8, Pcif1,
Pds5b, Plcb1, Plxna2, Plxnb1, Pnisr, Pomgnt1, Ppp2ca, Ppp2r5e, Prkg1, Prpf4b, Pura, Pygo1, Qki, Rab15, Ranbp1, Ranbp6, Rbbp6, Rc3h1, Rgs1, Rhot1, Ric1, Rimbp2, Rorb, Rps6ka6, Rrm1,
S100pbp, Sap30l, Scn2a, Sfpq, Sgip1, Sgpl1, Slc30a7, Slc36a4, Sltm, Smarcd1, Sox9, Spop, Srpk2, Stag2, Stau2, Stim2, Stk4, Sub1, Tap1, Tead3, Thrb, Tlk2, Tmem170b, Tmem178b, Tmem68,
Tnks2, Trib1, Trpc4, Trpv3, Ttbk2, Ube2d3, Unc5d, Vti1a, Xkr6, Xpr1, Zfp385b, Zfp518a, Zfp654, Zmat3

Predicted targets whose best site is 8mer (294):
Abcc5, Abhd17b, Abhd17c, Abhd18, Acvr1c, Adamts17, Adamtsl3, Adcy5, Adgrl3, Adrb1, Aebp2, Agfg1, Ago3, AI593442, Ajap1, Aldh1l2, Anapc15, Ankrd11, Ankrd17, Ap3s1, App, Arhgef3, Arid1a, Arl14epl, Asap1,
Aspn, Atrx, Atxn1, Atxn1l, Bbx, Bcl2l11, Bcl9, Begain, Bicd2, Bicra, Btbd3, Btc, Cadm1, Castor2, Cav3, Cbfa2t2, Cd226, Cdh5, Cdh6, Cdk8, Cdyl, Cebpa, Cep350, Cilk1, Col10a1,
Cpeb2, Cpeb3, Crebrf, Cttnbp2, Cxxc4, Dcaf7, Dcbld2, Ddit4, Dip2b, Dip2c, Dipk2a, Dlg5, Dlgap3, Dmxl2, Dr1, Dstyk, Dusp1, Dyrk1a, Ebf2, Efna5, Eif5a2, Eln, Emp1, Emp2, Emsy,
Epc1, Erbin, Ero1a, Esco1, Eya1, Ezh2, Fam222a, Fbn2, Fbxw7, Fem1c, Fga, Flrt2, Flrt3, Fos, Fryl, Fzd4, Fzd6, Fzd9, Gabra4, Gabrb2, Gja1, Gm12353, Gpd1l, Gpr27, Gpr85,
Gsk3b, Hapstr1, Heg1, Hgf, Hivep3, Htra3, Ikzf4, Ing3, Ino80d, Ipo8, Jdp2, Jmy, Kat6b, Kat7, Kbtbd8, Kcna1, Kcnd2, Kcnh7, Kdm6b, Kdm7a, Kif21b, Kif5b, Klf12, Klf3, Klf6,
Klf7, Klhl24, Lancl3, Lcor, Lrp2, Lrrc39, Lrrn1, Magi1, Mak, Map3k8, Map3k9, Mark1, Mbnl1, Mecp2, Mef2d, Metap1, Mex3b, Mlec, Mmp15, Mob4, Morn4, Mpzl2, Mrgbp, Mrtfb, Mtmr2,
Mtss2, Mtx3, Mycn, Mycs, Nek7, Neurod1, Nipa2, Nlk, Nova1, Npnt, Nr1d2, Nr6a1, Nrk, Nsd1, Nufip2, Nup42, Otud3, Otud4, Pacrgl, Pakap, Pals1, Papolg, Pcdh7, Pcgf5, Pde4a,
Pde4d, Pdzd11, Phf20l1, Phlda1, Phldb2, Piezo1, Pik3c2b, Pikfyve, Pip5k1c, Pogz, Ppargc1b, Ppfia1, Ppfia4, Prkaa1, Prkce, Prox1, Prrc2c, Psd3, Ptch1, Ptgs2, Pum2, Purb, Rab1a, Rab30, Rab39b,
Rac1, Ranbp9, Rap1b, Rap2b, Rap2c, Rasd2, Rbbp7, Rbm33, Rc3h2, Rev3l, Rfx3, Rnf38, Robo2, Rora, Rps6ka5, Rxrb, Samd5, Sel1l, Sema3g, Sgk1, Sh2b3, Sh3pxd2a, Shisa6, Sim1, Sinhcaf,
Six4, Slc15a5, Slc16a4, Slc19a2, Slc1a1, Slc25a36, Slc39a10, Smap1, Smarca1, Smarca4, Socs2, Socs5, Sorl1, Sox11, Spred1, Ssh1, Stc1, Sult1d1, Sult4a1, Syncrip, Syngap1, Tal1, Tanc2, Tbpl1, Tet2,
Tgfbr1, Tgfbr3, Tia1, Tmem65, Tnpo1, Tnrc6b, Togaram1, Tram2, Trim63, Trpc7, Tshz3, Tspyl4, Tulp4, Ube2a, Ube2d1, Ube2d2a, Ubn2, Ubr7, Ubxn4, Uhmk1, Unc79, Usp38, Usp47, Yars2, Ywhaz,
Zbtb34, Zbtb7c, Zc3h4, Zcchc2, Zdhhc21, Zeb1, Zfand3, Zfhx4, Zfp148, Zfp24, Zfp275, Zfp354c, Zfp36l2, Zfp618, Zfp746, Zfp804a, Zfp827, Zswim5, Zswim6

microRNA family: miR-101-3p.1
